Organism: Homo sapiens
Source: INOH, ConsensusPathDB

Genes (10):
IL13, IL13RA1, IL13RA2, IL4, IL4R, IRS1, IRS2, JAK1, STAT6, TYK2

Pathway: IL-13 signaling
